GO term: DNA helicase A complex
Species: Saccharomyces cerevisiae S288C
Database: Gene Ontology annotations
Description: A homohexameric protein complex that possesses DNA helicase activity; associates with DNA polymerase alpha-primase and translocates in the 5' to 3' direction.
Identifier: GO:0033203
Parent terms: is a DNA helicase complex; is a nuclear protein-containing complex
Aspect: cellular component
Evidence codes: IDA direct assay

Genes annotated directly (1):
- HCS1 (ATP-dependent 5'-3' DNA helicase HCS1): is active in, IDA PMID:9341218
